# negative regulation of mesodermal cell fate specification

Organism: Rattus norvegicus
Source: Gene Ontology annotations
Aspect: biological process
Evidence codes: IEA electronic annotation; ISO sequence orthology

Any process that stops, prevents, or reduces the frequency, rate or extent of mesoderm cell fate specification.

Genes annotated directly (3):
- Dkk1 (dickkopf WNT signaling pathway inhibitor 1): involved in, ISO
- Sfrp2 (secreted frizzled-related protein 2): acts upstream of or within, ISO
- Mesp1 (mesoderm posterior bHLH transcription factor 1): involved in, IEA; ISO

Identifier: GO:0042662
Synonyms: down regulation of mesodermal cell fate specification; down-regulation of mesodermal cell fate specification; downregulation of mesodermal cell fate specification; suppression of mesodermal cell fate
Parent terms: is a negative regulation of cell fate specification; is a regulation of mesodermal cell fate specification; is a negative regulation of mesodermal cell differentiation
Regulates: negatively regulates mesodermal cell fate specification
